Gene list: Epileptic Syndromes
Species: Homo sapiens
Database: Harmonizome dataset DisGeNET Gene-Disease Associations
Link: https://www.disgenet.org/browser/0/1/0/C4505072
Set type: disease
Association: gene-disease associations curated from genetic association studies
Measurement: genetic association by data aggregation from genome-wide association and other genetic association studies

Genes (41):
- CHRNA4 (cholinergic receptor nicotinic alpha 4 subunit)
- TBC1D24 (TBC1 domain family member 24)
- SCN8A (sodium voltage-gated channel alpha subunit 8)
- PRNP (prion protein (Kanno blood group))
- MVP (major vault protein)
- CNTNAP2 (contactin associated protein 2)
- EFHC1 (EF-hand domain containing 1)
- SCN3A (sodium voltage-gated channel alpha subunit 3)
- PRRT2 (proline rich transmembrane protein 2)
- C1orf52 (chromosome 1 open reading frame 52)
- PSEN1 (presenilin 1)
- ADAM22 (ADAM metallopeptidase domain 22)
- KCNQ3 (potassium voltage-gated channel subfamily Q member 3)
- CISH (cytokine inducible SH2 containing protein)
- SCN2A (sodium voltage-gated channel alpha subunit 2)
- GABRB3 (gamma-aminobutyric acid type A receptor subunit beta3)
- KCNQ2 (potassium voltage-gated channel subfamily Q member 2)
- LGI1 (leucine rich glioma inactivated 1)
- STRADA (STE20 related adaptor alpha)
- GRIN2A (glutamate ionotropic receptor NMDA type subunit 2A)
- MAP6 (microtubule associated protein 6)
- BDNF (brain derived neurotrophic factor)
- SCN1A (sodium voltage-gated channel alpha subunit 1)
- SLC2A1 (solute carrier family 2 member 1)
- STX1B (syntaxin 1B)
- GABRA1 (gamma-aminobutyric acid type A receptor subunit alpha1)
- CDK9 (cyclin dependent kinase 9)
- PCDH19 (protocadherin 19)
- LRRC4 (leucine rich repeat containing 4)
- F5 (coagulation factor V)
- STXBP1 (syntaxin binding protein 1)
- ABCB1 (ATP binding cassette subfamily B member 1)
- AQP4 (aquaporin 4)
- GABRD (gamma-aminobutyric acid type A receptor subunit delta)
- CACNA1H (calcium voltage-gated channel subunit alpha1 H)
- GABRG2 (gamma-aminobutyric acid type A receptor subunit gamma2)
- SLC12A5 (solute carrier family 12 member 5)
- SCN1B (sodium voltage-gated channel beta subunit 1)
- MMP9 (matrix metallopeptidase 9)
- PLCB1 (phospholipase C beta 1)
- POLG (DNA polymerase gamma, catalytic subunit)
